interaction with symbiont
Homo sapiens, miEAA, miRPathDB GO Biological process mature

microRNAs (13):
hsa-let-7c-3p, hsa-let-7g-3p, hsa-miR-1-3p, hsa-miR-125a-5p, hsa-miR-149-5p, hsa-miR-196b-5p, hsa-miR-200b-3p, hsa-miR-200c-3p, hsa-miR-206, hsa-miR-26a-5p, hsa-miR-4720-3p, hsa-miR-4804-3p, hsa-miR-5681b
